Compound: Phenethylamine
Species: Homo sapiens
Database: DSigDB
Evidence: text mining of abstracts

Genes named with it (3):
- MAOB (monoamine oxidase B): PMID 21191624, 20123154, 20123154, 20832472, 23662480, 24690316
- TAAR1 (trace amine associated receptor 1): PMID 20167089, 20167089, 21210285, 20155805, 20155805, 22073124
- MAOA (monoamine oxidase A): PMID 20123154, 24690316, 21971001, 20406628, 20401651, 22365943
